# facial diplegia

Organism: Homo sapiens
Source: Harmonizome dataset HPO Gene-Disease Associations
Set type: phenotype
Association: gene-phenotype associations by mapping disease genes to disease phenotypes
Measurement: association by data aggregation

Facial diplegia refers to bilateral facial palsy (bilateral facial palsy is much rarer than unilateral facial palsy). (Human Phenotype Ontology, HP_0001349)

Genes (10):
- SOST (sclerostin)
- TPM2 (tropomyosin 2)
- SLC12A6 (solute carrier family 12 member 6)
- SLC52A3 (solute carrier family 52 member 3)
- SUCLA2 (succinate-CoA ligase ADP-forming subunit beta)
- DMPK (DM1 protein kinase)
- ABCA1 (ATP binding cassette subfamily A member 1)
- MTRFR (mitochondrial translation release factor in rescue)
- TK2 (thymidine kinase 2)
- TPM3 (tropomyosin 3)

Link: http://compbio.charite.de/hpoweb/showterm?id=HP:0001349
